# Mitochondrial respiratory chain complexes

Organism: Homo sapiens
Source: HGNC gene groups

Mitochondrial complex I: NADH:ubiquinone oxidoreductase subunits (44):
- MT-ND5 (mitochondrially encoded NADH dehydrogenase 5)
- NDUFB10 (NADH:ubiquinone oxidoreductase subunit B10)
- MT-ND2 (mitochondrially encoded NADH dehydrogenase 2)
- NDUFB1 (NADH:ubiquinone oxidoreductase subunit B1)
- NDUFS3 (NADH:ubiquinone oxidoreductase core subunit S3)
- NDUFS2 (NADH:ubiquinone oxidoreductase core subunit S2)
- NDUFC2 (NADH:ubiquinone oxidoreductase subunit C2)
- NDUFA3 (NADH:ubiquinone oxidoreductase subunit A3)
- NDUFS7 (NADH:ubiquinone oxidoreductase core subunit S7)
- NDUFB6 (NADH:ubiquinone oxidoreductase subunit B6)
- NDUFA6 (NADH:ubiquinone oxidoreductase subunit A6)
- NDUFA1 (NADH:ubiquinone oxidoreductase subunit A1)
- NDUFV3 (NADH:ubiquinone oxidoreductase subunit V3)
- NDUFA8 (NADH:ubiquinone oxidoreductase subunit A8)
- NDUFB7 (NADH:ubiquinone oxidoreductase subunit B7)
- NDUFA7 (NADH:ubiquinone oxidoreductase subunit A7)
- NDUFAB1 (NADH:ubiquinone oxidoreductase subunit AB1)
- NDUFV1 (NADH:ubiquinone oxidoreductase core subunit V1)
- NDUFC1 (NADH:ubiquinone oxidoreductase subunit C1)
- NDUFB5 (NADH:ubiquinone oxidoreductase subunit B5)
- NDUFA5 (NADH:ubiquinone oxidoreductase subunit A5)
- NDUFA11 (NADH:ubiquinone oxidoreductase subunit A11)
- NDUFA10 (NADH:ubiquinone oxidoreductase subunit A10)
- MT-ND6 (mitochondrially encoded NADH dehydrogenase 6)
- NDUFS4 (NADH:ubiquinone oxidoreductase subunit S4)
- NDUFA13 (NADH:ubiquinone oxidoreductase subunit A13)
- NDUFS6 (NADH:ubiquinone oxidoreductase subunit S6)
- NDUFV2 (NADH:ubiquinone oxidoreductase core subunit V2)
- NDUFB9 (NADH:ubiquinone oxidoreductase subunit B9)
- MT-ND4L (mitochondrially encoded NADH 4L dehydrogenase)
- NDUFS1 (NADH:ubiquinone oxidoreductase core subunit S1)
- MT-ND3 (mitochondrially encoded NADH dehydrogenase 3)
- NDUFA9 (NADH:ubiquinone oxidoreductase subunit A9)
- NDUFB8 (NADH:ubiquinone oxidoreductase subunit B8)
- NDUFB11 (NADH:ubiquinone oxidoreductase subunit B11)
- NDUFB3 (NADH:ubiquinone oxidoreductase subunit B3)
- MT-ND4 (mitochondrially encoded NADH dehydrogenase 4)
- NDUFB4 (NADH:ubiquinone oxidoreductase subunit B4)
- NDUFS5 (NADH:ubiquinone oxidoreductase subunit S5)
- NDUFA2 (NADH:ubiquinone oxidoreductase subunit A2)
- NDUFS8 (NADH:ubiquinone oxidoreductase core subunit S8)
- MT-ND1 (mitochondrially encoded NADH dehydrogenase 1)
- NDUFA12 (NADH:ubiquinone oxidoreductase subunit A12)
- NDUFB2 (NADH:ubiquinone oxidoreductase subunit B2)

Mitochondrial complex II: succinate dehydrogenase subunits (SDH) (4):
SDHA, SDHB, SDHC, SDHD

Mitochondrial complex III: ubiquinol-cytochrome c reductase complex subunits (UQCR) (10):
- UQCRC2 (ubiquinol-cytochrome c reductase core protein 2)
- CYC1 (cytochrome c1)
- UQCRFS1 (ubiquinol-cytochrome c reductase, Rieske iron-sulfur polypeptide 1)
- MT-CYB (mitochondrially encoded cytochrome b)
- UQCRH (ubiquinol-cytochrome c reductase hinge protein)
- UQCRB (ubiquinol-cytochrome c reductase binding protein)
- UQCRQ (ubiquinol-cytochrome c reductase complex III subunit VII)
- UQCRC1 (ubiquinol-cytochrome c reductase core protein 1)
- UQCR10 (ubiquinol-cytochrome c reductase, complex III subunit X)
- UQCR11 (ubiquinol-cytochrome c reductase, complex III subunit XI)

Mitochondrial complex IV: cytochrome c oxidase subunits (COX, MT-CO) (22):
- COX8A (cytochrome c oxidase subunit 8A)
- COX6B2 (cytochrome c oxidase subunit 6B2)
- COXFA4L3 (cytochrome c oxidase associated subunit FA4L3)
- COX7A2 (cytochrome c oxidase subunit 7A2)
- MT-CO1 (mitochondrially encoded cytochrome c oxidase I)
- COX7B2 (cytochrome c oxidase subunit 7B2)
- COX7A1 (cytochrome c oxidase subunit 7A1)
- MT-CO2 (mitochondrially encoded cytochrome c oxidase II)
- COX4I1 (cytochrome c oxidase subunit 4I1)
- COX7B (cytochrome c oxidase subunit 7B)
- COX7C (cytochrome c oxidase subunit 7C)
- COX6A1 (cytochrome c oxidase subunit 6A1)
- MT-CO3 (mitochondrially encoded cytochrome c oxidase III)
- COX4I2 (cytochrome c oxidase subunit 4I2)
- COXFA4L2 (cytochrome c oxidase hypoxia associated subunit FA4L2)
- COX6B1 (cytochrome c oxidase subunit 6B1)
- COX5B (cytochrome c oxidase subunit 5B)
- COX5A (cytochrome c oxidase subunit 5A)
- COX6A2 (cytochrome c oxidase subunit 6A2)
- COXFA4 (cytochrome c oxidase associated subunit FA4)
- COX6C (cytochrome c oxidase subunit 6C)
- COX8C (cytochrome c oxidase subunit 8C)

Mitochondrial complex V: ATP synthase subunits (ATP5, MT-ATP) (20):
ATP5PB, ATP5MJ, ATP5MC2, ATP5F1C, ATP5ME, ATP5F1B, ATP5F1E, ATP5F1A, ATP5MC3, MT-ATP8, ATP5PF, ATP5MG, ATP5F1D, ATP5IF1, ATP5MF, ATP5MK, ATP5PD, ATP5PO, MT-ATP6, ATP5MC1

Identifier: HGNC group 639
Child terms with annotated genes: Mitochondrial complex I: NADH:ubiquinone oxidoreductase subunits (44); Mitochondrial complex II: succinate dehydrogenase subunits (SDH) (4); Mitochondrial complex III: ubiquinol-cytochrome c reductase complex subunits (UQCR) (10); Mitochondrial complex IV: cytochrome c oxidase subunits (COX, MT-CO) (22); Mitochondrial complex V: ATP synthase subunits (ATP5, MT-ATP) (20)
